Compound: RO1162529-002
Species: Homo sapiens
Database: Probes & Drugs

Targets (10):
- CDK6 (cyclin dependent kinase 6): inhibitor; biochemical pActivity 5.93
- ERCC2 (ERCC excision repair 2, TFIIH core complex helicase subunit): inhibitor; biochemical pActivity 5.69
- ILK (integrin linked kinase): inhibitor; biochemical pActivity 5.85
- IRAK1 (interleukin 1 receptor associated kinase 1): inhibitor; biochemical pActivity 5.94
- MAPK11 (mitogen-activated protein kinase 11): inhibitor; biochemical pActivity 6.06
- MAPK14 (mitogen-activated protein kinase 14): inhibitor; biochemical pActivity 5.83; cellular pActivity 7.33
- NQO1 (NAD(P)H quinone dehydrogenase 1): inhibitor; biochemical pActivity 5.96
- PIK3CD (phosphatidylinositol-4,5-bisphosphate 3-kinase catalytic subunit delta): inhibitor; biochemical pActivity 6.9
- PRKCQ (protein kinase C theta): inhibitor; biochemical pActivity 5.73
- RIOK2 (RIO kinase 2): inhibitor; biochemical pActivity 5.69
